Koilonychia
Homo sapiens, Harmonizome dataset DisGeNET Gene-Phenotype Associations

Link: https://www.disgenet.org/browser/0/1/0/C0221261
Set type: phenotype
Association: gene-phenotype associations curated from genetic association studies
Measurement: genetic association by data aggregation from genome-wide association and other genetic association studies

Genes (14):
EDA, ERCC2, ERCC3, GTF2E2, GTF2H5, HOXC13, HRAS, LMX1B, MPLKIP, MSX1, PLCD1, RNF113A, SLURP1, TRPS1
